Structure: liver (part 2 of 12)
Species: Mus musculus
Database: Alliance of Genome Resources curated wild-type expression
Identifier: EMAPA:16846
Parent terms: is a organ; part of liver and biliary system
Child terms with annotated genes: hepatic duct intrahepatic part (1); liver parenchyma (84); liver lobe (445); liver vasculature (43); biliary ductule (1)
Aspect: anatomical structure

Genes expressed here, continued:
- Atp5f1a: (TS22, RNA in situ) PMID:14681479; (TS25, RT-PCR) PMID:37545422; 8 more
- Atp5f1b: (TS22, RNA in situ) PMID:14681479; (TS28, western) PMID:23889209
- Atp5f1c (ATP synthase F1 subunit gamma): (TS22, RNA in situ) PMID:14681479
- Atp5f1d: (TS20, RT-PCR) PMID:21084671; (TS22, RT-PCR) PMID:21084671; 5 more
- Atp5mc1: (TS22, RNA in situ) PMID:14681479
- Atp5mc2: (TS22, RNA in situ) PMID:14681479
- Atp5mc3: (TS22, RNA in situ) PMID:14681479
- Atp5me: (TS22, RNA in situ) PMID:14681479
- Atp5mf: (TS22, RNA in situ) PMID:14681479
- Atp5mk: (TS28, knock-in reporter) PMID:24194600
- Atp5pb: (TS22, RNA in situ) PMID:14681479
- Atp5pd: (TS22, RNA in situ) PMID:14681479
- Atp5pf: (TS28, RT-PCR) PMID:12466854; (TS22, RNA in situ) PMID:12466854; 1 more
- Atp5po (ATP synthase peripheral stalk subunit OSCP): (TS28, knock-in reporter) PMID:24194600; (TS22, RNA in situ) PMID:12466854; 1 more
- Atp6v0a1: (TS28, RT-PCR) PMID:10702241; (TS28, northern) PMID:10702241; 1 more
- Atp6v0a2: (TS28, northern) PMID:10702241; (TS28, northern) PMID:9325490; 2 more
- Atp6v0a4: (TS28, RT-PCR) PMID:17971301
- Atp6v0b: (TS28, northern) PMID:11441017
- Atp6v0c: (TS28, northern) PMID:11441017; (TS22, RNA in situ) PMID:14681479
- Atp6v0d1: (TS28, northern) PMID:12527205; (TS28, RT-PCR); 1 more
- Atp6v0e: (TS22, RNA in situ) PMID:14681479
- Atp6v1b1 (ATPase, H+ transporting, lysosomal V1 subunit B1): (TS28, RT-PCR) PMID:17971301
- Atp6v1b2: (TS22, RNA in situ) PMID:14681479; (TS23, RNA in situ) PMID:21267068; 1 more
- Atp6v1c1: (TS28, northern) PMID:12527205; (TS22, RNA in situ) PMID:14681479
- Atp6v1e1: (TS22, RNA in situ) PMID:14681479
- Atp6v1f: (TS22, RNA in situ) PMID:14681479
- Atp6v1g1: (TS28, northern) PMID:12133826; (TS28, northern) PMID:12527205
- Atp7a: (TS27, northern) PMID:8082762; (TS25, northern) PMID:8082762; 3 more
- Atp7b: (TS22, RNA in situ) PMID:14681479; (TS23, RNA in situ) PMID:21267068
- Atp8a1: (TS28, RT-PCR); (TS25, RNA in situ) PMID:11015572; 3 more
- Atp8a2: (TS28, RNA in situ) PMID:11015572; (TS25, RNA in situ) PMID:11015572
- Atp8b1: (TS28, RNA in situ) PMID:11015572; (TS25, RNA in situ) PMID:11015572
- Atp9a: (TS28, RT-PCR) PMID:11161784; (TS25, RNA in situ) PMID:11015572
- Atp9b: (TS28, RNA in situ) PMID:11015572; (TS25, RNA in situ) PMID:11015572
- Atr: (TS28, northern) PMID:8843195
- Atrn: (TS28, knock-in reporter) PMID:24194600
- Atrnl1: (TS28, northern) PMID:14531729
- Atrx: (TS22, RNA in situ) PMID:14681479
- Atxn1: (TS22, RNA in situ) PMID:8789437
- Atxn2: (TS28, northern) PMID:9668173
- Atxn3: (TS28, western) PMID:15233999; (TS28, immunohistochemistry) PMID:15233999
- Atxn7: (TS25, immunohistochemistry) PMID:12039035; (TS28, northern) PMID:12039035; 5 more
- Aurka: (TS22, northern) PMID:19435814; (TS27, northern) PMID:19435814; 13 more
- Aurkaip1: (TS22, RNA in situ) PMID:14681479
- Aurkb (aurora kinase B): (TS22, RNA in situ) PMID:14681479; (TS28, RT-PCR); 1 more
- Aurkc: (TS28, northern)
- Aven: (TS28, RT-PCR) PMID:12971998
- Avp: (TS22, RNA in situ) PMID:17953485; (TS22, RNA in situ) PMID:14681479
- Avpr1a: (TS28, RT-PCR)
- Avpr1b: (TS28, RT-PCR)
- AW490107: (TS24, RNA in situ) PMID:15226823
- Axin1: (TS28, northern) PMID:9230313; (TS28, RT-PCR) PMID:9230313
- Axin2: (TS26, RT-PCR) PMID:32886109; (TS28, northern) PMID:9554852; 1 more
- Axl: (TS25, RT-PCR) PMID:7784083; (TS23, RT-PCR) PMID:7784083; 4 more
- AY036118: (TS28, RT-PCR) PMID:11740862
- AY074887: (TS28, RT-PCR) PMID:16963447; (TS28, western) PMID:16963447; 1 more
- AY339874 (cDNA sequence AY339874): (TS28, northern) PMID:15526289
- Aym1: (TS28, RT-PCR) PMID:15531368
- Azgp1: (TS28, RT-PCR)
- B130002B16Rik: (TS26, RT-PCR) PMID:23515577
- B2m: (TS24, RNase protection) PMID:10913194; (TS19, RNase protection) PMID:10913194; 8 more
- B3galnt1: (TS21, RT-PCR) PMID:17431699; (TS28, RT-PCR); 1 more
- B3galt2: (TS28, RT-PCR)
- B3galt4: (TS28, RT-PCR) PMID:15112104
- B3gnt2: (TS28, northern) PMID:11210191; (TS28, RT-PCR)
- B3gnt3: (TS28, RT-PCR)
- B4galnt1: (TS28, northern) PMID:7558008; (TS22, RNA in situ) PMID:14681479
- B4galt1: (TS28, northern) PMID:11145975; (TS22, RNA in situ) PMID:14681479
- B4galt3: (TS22, RNA in situ) PMID:14681479; (TS28, northern) PMID:11145975
- B4galt5: (TS28, northern) PMID:11145975
- B4galt6 (UDP-Gal:betaGlcNAc beta 1,4-galactosyltransferase, polypeptide 6): (TS23, RNA in situ) PMID:21267068; (TS22, RNA in situ) PMID:14681479
- B830012L14Rik: (TS23, RT-PCR) PMID:21706278; (TS20, RT-PCR) PMID:21706278; 3 more
- B930093H17Rik: (TS24, RNA in situ) PMID:15226823
- Bacc1: (TS28, knock-in reporter) PMID:24194600
- Bace1: (TS25, RNA in situ) PMID:11032903; (TS28, RT-PCR) PMID:15987683; 1 more
- Bace2: (TS21, RNA in situ) PMID:11032903; (TS28, RT-PCR) PMID:15987683; 2 more
- Bach1: (TS28, northern) PMID:8887638; (TS25, northern) PMID:8887638; 2 more
- Bach2: (TS25, northern) PMID:8887638
- Bad: (TS28, RT-PCR); (TS24, western) PMID:37813816; 1 more
- Bag1: (TS28, RT-PCR); (TS21, RT-PCR) PMID:22058113
- Bak1: (TS28, RT-PCR) PMID:30635284; (TS28, RT-PCR); 1 more
- Bambi: (TS28, knock-in reporter) PMID:24194600; (TS22, RNA in situ) PMID:14681479; 1 more
- Bap1: (TS28, western) PMID:25575566
- Basp1: (TS23, immunohistochemistry) PMID:14701728
- Bax: (TS24, RT-PCR) PMID:37813816; (TS26, western) PMID:18037375; 4 more
- Baz1b: (TS28, northern) PMID:9858827
- BB283400: (TS28, RT-PCR) PMID:28819115
- Bbc3: (TS22, RT-PCR) PMID:24013501; (TS28, RT-PCR) PMID:26222436; 1 more
- Bbox1: (TS28, knock-in reporter) PMID:24194600; (TS23, RNA in situ) PMID:21267068
- BC061237: (TS23, RNA in situ) PMID:21267068
- Bcam: (TS28, northern) PMID:10630290
- Bcar1: (TS28, RT-PCR); (TS28, RT-PCR) PMID:16687575; 1 more
- Bcas3: (TS28, RT-PCR) PMID:16099728; (TS28, immunohistochemistry) PMID:16099728
- Bcat1: (TS21, immunohistochemistry) PMID:28219950; (TS27, RT-PCR) PMID:28219950; 7 more
- Bcat2 (branched chain aminotransferase 2, mitochondrial): (TS22, RNA in situ) PMID:14681479; (TS21, RT-PCR) PMID:28219950; 4 more
- Bche: (TS22, RNA in situ) PMID:14681479
- Bckdhb: (TS22, RNA in situ) PMID:14681479
- Bckdk: (TS28, RT-PCR) PMID:9611264; (TS28, western) PMID:9611264
- Bcl10: (TS28, northern) PMID:10187815
- Bcl11a: (TS23, western) PMID:29898395; (TS20, RNA in situ) PMID:15465497; 7 more
- Bcl2 (B cell leukemia/lymphoma 2): (TS28, nuclease S1) PMID:7607090; (TS20, immunohistochemistry) PMID:8030757; 5 more
- Bcl2a1a: (TS21, RT-PCR) PMID:8952545; (TS23, RNA in situ) PMID:8952545; 9 more
- Bcl2a1d: (TS28, RT-PCR) PMID:31202927
- Bcl2l1: (TS28, northern) PMID:7607090; (TS25, RT-PCR) PMID:8952545; 26 more
- Bcl2l10 (Bcl2-like 10): (TS23, RT-PCR) PMID:9829980; (TS23, RNA in situ) PMID:9829980; 2 more
- Bcl3: (TS28, knock-in reporter) PMID:24194600
- Bcl6: (TS28, western) PMID:29968852; (TS23, RT-PCR) PMID:29968852; 6 more
- Bcl9l: (TS23, RNA in situ) PMID:21267068
- Bco1: (TS22, RT-PCR) PMID:25602705; (TS22, RNA in situ) PMID:14681479; 6 more
- Bco2: (TS22, RT-PCR) PMID:25602705; (TS28, RT-PCR) PMID:21285397
- Bcor: (TS19, RNA in situ) PMID:17344103; (TS28, RT-PCR) PMID:17344103
- Bcr: (TS28, RT-PCR) PMID:14614146
- Bcs1l: (TS24, immunohistochemistry) PMID:17049929; (TS23, immunohistochemistry) PMID:17049929; 5 more
- Bdh1: (TS22, RNA in situ) PMID:14681479
- Bdh2: (TS22, RNA in situ) PMID:14681479
- Bdkrb1: (TS28, RT-PCR)
- Bdp1: (TS22, RNA in situ) PMID:14681479
- BE135129: (TS28, RT-PCR) PMID:15112104
- Becn2: (TS28, RT-PCR) PMID:23954414
- Betalinc1: (TS23, RT-PCR) PMID:26944677
- Bex1 (brain expressed X-linked 1): (TS20, RNA in situ) PMID:24390927; (TS21, RNA in situ) PMID:33100228; 3 more
- Bex2: (TS21, RNA in situ) PMID:33100228; (TS21, RT-PCR) PMID:25143383; 2 more
- Bex3: (TS21, RNA in situ) PMID:33100228; (TS28, RT-PCR) PMID:25143383; 1 more
- Bex4: (TS21, RNA in situ) PMID:33100228; (TS28, RT-PCR) PMID:25143383; 3 more
- Bglap3: (TS28, RT-PCR) PMID:8288580; (TS28, RT-PCR) PMID:31202927
- Bgn (biglycan): (TS28, northern) PMID:11152695; (TS28, northern) PMID:8595907
- Bhlhe40 (basic helix-loop-helix family, member e40): (TS28, northern) PMID:17502421; (TS28, knock-in reporter) PMID:24194600
- Bhlhe41: (TS20, RNA in situ) PMID:12175508; (TS22, RNA in situ) PMID:12175508; 3 more
- Bhmt: (TS20, RT-PCR) PMID:26166573; (TS18, RT-PCR) PMID:34702858; 10 more
- Bhmt2: (TS21, RT-PCR) PMID:34702858; (TS22, RNA in situ) PMID:14681479; 5 more
- Bicc1: (TS28, northern) PMID:12682776; (TS17, immunohistochemistry) PMID:24594709; 1 more
- Bid: (TS28, northern) PMID:9721221; (TS20, western) PMID:11412905; 8 more
- Bik: (TS28, northern) PMID:9525867
- Bin1: (TS25, RT-PCR) PMID:37042948; (TS28, northern) PMID:8782822; 1 more
- Bin2: (TS23, RNA in situ) PMID:21267068
- Birc5: (TS22, RNA in situ) PMID:14681479; (TS22, immunohistochemistry) PMID:9990045; 2 more
- Birc6: (TS28, northern) PMID:9628897
- Blm: (TS28, northern) PMID:9808625; (TS21, western) PMID:14642567
- Blnk: (TS28, northern) PMID:9683264
- Bltp1: (TS28, knock-in reporter) PMID:24194600
- Blvrb: (TS22, RNA in situ) PMID:14681479; (TS23, RNA in situ) PMID:21267068
- Bmal1: (TS26, RT-PCR) PMID:20352049; (TS28, RT-PCR) PMID:20352049; 2 more
- Bmi1: (TS28, RT-PCR) PMID:19020777; (TS28, knock-in reporter) PMID:24194600; 1 more
- Bmp10: (TS28, northern) PMID:10072785
- Bmp2: (TS28, northern) PMID:8787747
- Bmp3 (bone morphogenetic protein 3): (TS28, northern) PMID:1460021
- Bmp4: (TS28, northern) PMID:8787747; (TS28, northern) PMID:1460021; 3 more
- Bmp5: (TS28, northern) PMID:7958439; (TS28, northern) PMID:1460021
- Bmp6: (TS27, northern) PMID:2734307; (TS28, northern) PMID:1460021; 2 more
- Bmp7: (TS28, northern) PMID:1460021
- Bmpr1a: (TS28, northern) PMID:7750489; (TS19, RT-PCR) PMID:18087045
- Bmpr1b: (TS19, RT-PCR) PMID:18087045
- Bmpr2 (bone morphogenetic protein receptor type 2): (TS19, RT-PCR) PMID:18087045
- Bmx: (TS28, northern) PMID:9373244; (TS28, northern) PMID:9323053; 5 more
- Bnip3: (TS26, western) PMID:40025034
- Bnip3l: (TS22, RNA in situ) PMID:14681479; (TS26, western) PMID:40025034
- Bok: (TS23, RNA in situ) PMID:9535847
- Borcs6: (TS28, knock-in reporter) PMID:24194600
- Bpgm (2,3-bisphosphoglycerate mutase): (TS22, RNA in situ) PMID:14681479; (TS23, RNA in situ) PMID:21267068; 1 more
- Braf: (TS28, RT-PCR); (TS28, northern) PMID:10704835
- Brca1: (TS21, RNA in situ) PMID:11170347; (TS28, western) PMID:30733279; 4 more
- Brca2: (TS28, RT-PCR)
- Brd2: (TS28, northern) PMID:9811568
- Brd4: (TS28, RT-PCR) PMID:33015071
- Brd7: (TS24, RNA in situ) PMID:15226823
- Bri3bp: (TS23, RNA in situ) PMID:21267068
- Brk1 (BRICK1, SCAR/WAVE actin-nucleating complex subunit): (TS28, northern) PMID:20861187
- Brpf3: (TS28, RT-PCR) PMID:26677226; (TS28, knock-in reporter) PMID:26677226
- Brsk1: (TS28, northern) PMID:19648910
- Brwd1: (TS28, northern) PMID:12359327; (TS22, RNA in situ) PMID:12466854; 3 more
- Bsg: (TS17, RNA in situ) PMID:9639355; (TS21, RNA in situ) PMID:9639355; 3 more
- Btbd1: (TS28, knock-in reporter) PMID:24194600
- Btbd17: (TS24, RNA in situ) PMID:15226823
- Btbd18: (TS28, RT-PCR) PMID:28292424
- Btbd8 (BTB domain containing 8): (TS28, RT-PCR) PMID:29262337
- Btbd9: (TS24, RNA in situ) PMID:15226823
- Btf3: (TS23, RNA in situ) PMID:21267068; (TS22, RNA in situ) PMID:14681479
- Btf3l4: (TS24, RNA in situ) PMID:15226823; (TS22, RNA in situ) PMID:14681479
- Btg2: (TS27, RNA in situ) PMID:18195048; (TS28, northern); 7 more
- Btg3: (TS28, RT-PCR) PMID:12466854; (TS28, RT-PCR) PMID:19234306; 2 more
- Btrc: (TS23, RNA in situ) PMID:21267068
- Bub1: (TS22, RNA in situ) PMID:14681479; (TS23, RNA in situ) PMID:21267068
- Bub1b: (TS20, RT-PCR) PMID:12433684; (TS22, RNA in situ) PMID:14681479; 1 more
- Bysl: (TS28, RT-PCR) PMID:17242206
- C030029H13Rik: (TS28, RT-PCR) PMID:16901643
- C030037D09Rik: (TS28, RT-PCR) PMID:29716997
- C130073F10Rik: (TS23, RNA in situ) PMID:21267068
- C1galt1: (TS22, RNA in situ) PMID:14681479
- C1qb: (TS28, knock-in reporter) PMID:24194600
- C1ql1: (TS28, RT-PCR) PMID:20525073
- C1ql2: (TS28, RT-PCR) PMID:20525073
- C1ql3: (TS28, RT-PCR) PMID:20525073; (TS28, RT-PCR) PMID:21378161
- C1ql4: (TS28, RT-PCR) PMID:20525073
- C1qtnf5: (TS28, RT-PCR) PMID:17122142
- C1qtnf7: (TS28, knock-in reporter) PMID:24194600
- C1qtnf9: (TS28, RT-PCR) PMID:18787108
- C1ra: (TS28, knock-in reporter) PMID:24194600
- C2: (TS21, RT-PCR) PMID:8138038; (TS28, RT-PCR) PMID:8138038; 5 more
- C2cd2: (TS22, RNA in situ) PMID:12466854; (TS28, RT-PCR) PMID:12466854
- C2cd3: (TS19, western) PMID:34211969
- C3: (TS28, knock-in reporter) PMID:24194600; (TS22, RNA in situ) PMID:34321999; 11 more
- C4b (complement C4B): (TS23, RT-PCR) PMID:8138038; (TS21, RT-PCR) PMID:8138038; 4 more
- C5ar1: (TS28, RT-PCR) PMID:28455369
- C8b: (TS28, knock-in reporter) PMID:24194600
- C8g (complement component 8, gamma polypeptide): (TS23, RNA in situ) PMID:21267068
- C9: (TS28, knock-in reporter) PMID:24194600
- C920021L13Rik: (TS28, RT-PCR) PMID:29716997
- Ca1: (TS23, RNA in situ) PMID:21267068; (TS22, RNA in situ) PMID:14681479; 2 more
- Ca10: (TS22, RNA in situ) PMID:14681479
- Ca12: (TS20, immunohistochemistry) PMID:16719910; (TS21, immunohistochemistry) PMID:16719910; 1 more
- Ca14: (TS28, RT-PCR) PMID:23233153
- Ca15: (TS22, RNA in situ) PMID:14681479
- Ca2: (TS22, western) PMID:19865483; (TS23, western) PMID:19865483; 7 more
- Ca3: (TS28, RT-PCR) PMID:31202927; (TS28, RT-PCR) PMID:23233153; 2 more
- Ca5a: (TS28, RT-PCR) PMID:23233153
- Ca5b: (TS28, RT-PCR) PMID:23233153
- Ca7 (carbonic anhydrase 7): (TS28, RT-PCR) PMID:23233153
- Ca8: (TS28, RT-PCR) PMID:31202927; (TS28, RT-PCR) PMID:23233153; 1 more
- Ca9: (TS19, immunohistochemistry) PMID:16719910; (TS20, immunohistochemistry) PMID:16719910; 3 more
- Cables1: (TS28, northern) PMID:10896159
- Cacna1c: (TS28, knock-in reporter); (TS28, RT-PCR)
- Cacna1h: (TS20, RNA in situ) PMID:12060068; (TS23, RNA in situ) PMID:12060068
- Cacnb2: (TS28, knock-in reporter) PMID:24194600
- Cacnb3: (TS28, RT-PCR)
- Cacng4: (TS24, RNA in situ) PMID:15226823
- Cad: (TS22, RNA in situ) PMID:14681479
- Cadm1: (TS22, western) PMID:17326163; (TS28, RT-PCR) PMID:31202927; 5 more
- Cadm3: (TS28, northern) PMID:15893517; (TS20, RNA in situ) PMID:15939374; 1 more
- Cadps2: (TS28, RT-PCR) PMID:17428348
- Calm1: (TS22, RNA in situ) PMID:14681479
- Calm2: (TS22, RNA in situ) PMID:14681479
- Calm3: (TS22, RNA in situ) PMID:14681479
- Calr: (TS25, western) PMID:20015956; (TS28, western) PMID:16847323; 4 more
- Calu: (TS28, northern) PMID:9218460; (TS28, northern) PMID:14980715
- Camk1d: (TS24, RNA in situ) PMID:15226823
- Camk2a: (TS28, RT-PCR)
- Camk2b (calcium/calmodulin-dependent protein kinase II, beta): (TS28, RT-PCR)
- Camk2g: (TS24, RT-PCR) PMID:40602408
- Camk2n1 (calcium/calmodulin-dependent protein kinase II inhibitor 1): (TS28, RT-PCR) PMID:20693275
- Camk2n1os: (TS28, RT-PCR) PMID:20693275
- Camsap2: (TS23, RNA in situ) PMID:21267068
- Canx: (TS20, knock-in reporter) PMID:18528784; (TS23, RT-PCR) PMID:18528784; 8 more
- Capn1: (TS22, western) PMID:22613727; (TS28, western) PMID:22613727; 4 more
- Capn5: (TS28, RT-PCR)
- Capn7: (TS28, RT-PCR); (TS28, knock-in reporter)
- Capn8: (TS28, knock-in reporter) PMID:24194600
- Carm1: (TS28, northern) PMID:10381882
- Carnmt1: (TS28, RT-PCR) PMID:37612136
- Cars1: (TS22, RNA in situ) PMID:14681479
- Cartpt: (TS24, RNA in situ) PMID:15226823
- Casc3: (TS28, knock-in reporter) PMID:24194600
- Casd1: (TS28, RT-PCR) PMID:12840045
- Caskin2: (TS28, knock-in reporter) PMID:24194600
- Casp12: (TS28, RT-PCR)
- Casp2: (TS28, RT-PCR)
- Casp3: (TS22, immunohistochemistry) PMID:27956701; (TS22, immunohistochemistry) PMID:30635284; 18 more
- Casp4: (TS28, RT-PCR) PMID:27914912
- Casp8: (TS28, RT-PCR) PMID:20336607; (TS28, northern) PMID:9654089; 1 more
- Casp9: (TS25, RT-PCR) PMID:9708735; (TS28, northern) PMID:9708736; 2 more
- Casz1: (TS24, RNA in situ) PMID:15226823
- Cat: (TS22, RNA in situ) PMID:14681479; (TS26, RT-PCR) PMID:32152094; 3 more
- Catsper1au: (TS28, RT-PCR) PMID:29042633
- Cbfa2t3: (TS28, northern) PMID:10022820; (TS20, immunohistochemistry) PMID:17108004
- Cbfb: (TS19, RNA in situ) PMID:8929538; (TS28, northern) PMID:7862157; 2 more
- Cblc: (TS22, RNA in situ) PMID:11162497; (TS28, RNA in situ) PMID:11162497; 1 more
- Cbr1: (TS28, RT-PCR) PMID:12466854; (TS22, RNA in situ) PMID:12466854
- Cbr3: (TS22, RNA in situ) PMID:12466854; (TS28, RT-PCR) PMID:12466854
- Cbs: (TS20, RT-PCR) PMID:26166573; (TS18, RT-PCR) PMID:34702858; 12 more
- Cbx1: (TS22, RNA in situ) PMID:14681479; (TS28, northern); 1 more
- Cbx2: (TS28, western) PMID:9571155
- Cbx3: (TS28, northern)
- Cbx4 (chromobox 4): (TS28, knock-in reporter) PMID:24194600
- Cbx5: (TS28, knock-in reporter) PMID:22670227
- Cby1 (chibby family member 1, beta catenin antagonist): (TS20, RT-PCR) PMID:17261658; (TS28, RT-PCR) PMID:17261658
- Ccdc120: (TS28, knock-in reporter) PMID:24194600
- Ccdc126: (TS24, RNA in situ) PMID:15226823
- Ccdc134: (TS20, immunohistochemistry) PMID:29115376; (TS22, immunohistochemistry) PMID:29115376
- Ccdc186: (TS27, western) PMID:27293546
- Ccdc43: (TS24, RNA in situ) PMID:15226823
- Ccdc47: (TS24, RNA in situ) PMID:15226823
- Ccdc50: (TS28, northern) PMID:17503326; (TS28, RT-PCR) PMID:33277610; 1 more
- Ccdc80: (TS27, northern) PMID:15325258
- Ccdc89: (TS28, RNase protection) PMID:14648848
- Cck: (TS28, knock-in reporter) PMID:24194600; (TS28, RT-PCR)
- Ccl20: (TS22, RT-PCR) PMID:28358362
- Ccl27a: (TS28, northern) PMID:10559234
- Ccl5: (TS25, RT-PCR) PMID:23132945
- Ccl6: (TS22, RT-PCR) PMID:28358362
- Ccl9: (TS28, RT-PCR); (TS19, RT-PCR) PMID:18087045; 1 more
- Ccm2: (TS22, RNA in situ) PMID:16455310
- Ccm2l: (TS28, RT-PCR) PMID:22898778; (TS28, northern) PMID:22898778
- Ccn1 (cellular communication network factor 1): (TS22, RNA in situ) PMID:14681479
- Ccn2: (TS22, RNA in situ) PMID:12712324; (TS26, RNA in situ) PMID:12712324; 5 more
- Ccn5: (TS24, immunohistochemistry) PMID:18481203; (TS22, RT-PCR) PMID:18481203
- Ccna1: (TS28, western) PMID:21690373; (TS24, western) PMID:10082561; 2 more
- Ccna2: (TS19, western) PMID:24886500; (TS27, western) PMID:10082561; 11 more
- Ccnb1: (TS19, western) PMID:24886500; (TS28, RT-PCR); 7 more
- Ccnb1ip1 (cyclin B1 interacting protein 1): (TS28, RT-PCR) PMID:17784788
- Ccnd1: (TS20, western) PMID:11818961; (TS27, northern) PMID:9052931; 27 more
- Ccnd2: (TS22, northern) PMID:12147685; (TS28, northern) PMID:7965043; 7 more
- Ccnd3: (TS20, northern) PMID:12147685; (TS20, northern) PMID:9052931; 11 more
- Ccndbp1: (TS20, RNA in situ) PMID:17256742; (TS26, northern) PMID:17256742; 3 more
- Ccne1: (TS28, western) PMID:10380928; (TS28, western) PMID:21690373; 7 more
- Ccng1: (TS28, northern) PMID:8626390; (TS28, RT-PCR)
- Ccnl2: (TS22, RNA in situ) PMID:14681479
- Ccnt1: (TS23, western) PMID:17459355; (TS28, western) PMID:19364821; 3 more
- Ccnt2: (TS28, western) PMID:19364821
- Ccny: (TS28, western) PMID:27203244; (TS28, RT-PCR) PMID:27203244
- Ccnyl1: (TS28, RT-PCR) PMID:27203244; (TS28, western) PMID:27203244
- Ccr1: (TS19, RT-PCR) PMID:18087045; (TS20, RNase protection) PMID:10479460
- Ccr1l1: (TS28, RT-PCR)
- Ccr2: (TS20, RNase protection) PMID:10479460; (TS28, RT-PCR)
- Ccr4: (TS28, RT-PCR)
- Ccr5: (TS20, RNase protection) PMID:10479460; (TS28, RT-PCR)
- Ccr9: (TS28, northern) PMID:10229797
- Ccrl2: (TS28, RT-PCR)
- Cct6b: (TS28, RT-PCR) PMID:12383505
- Cct8: (TS22, RNA in situ) PMID:12466854; (TS28, RT-PCR) PMID:12466854
- Cd164: (TS28, northern) PMID:10491205
- Cd177: (TS26, northern) PMID:9611252
- Cd19 (CD19 antigen): (TS23, RT-PCR) PMID:8001125; (TS25, RT-PCR) PMID:24591644
- Cd1d1: (TS28, RT-PCR) PMID:10836253
- Cd2: (TS28, RT-PCR)
- Cd22 (CD22 antigen): (TS28, RT-PCR)
- Cd247: (TS28, RT-PCR)
- Cd248 (CD248 antigen, endosialin): (TS28, immunohistochemistry) PMID:16965941; (TS25, knock-in reporter) PMID:21402174; 6 more
- Cd24a: (TS19, RT-PCR) PMID:19998061; (TS20, RT-PCR) PMID:19998061; 1 more
- Cd276: (TS28, RT-PCR) PMID:12906861
- Cd2ap (CD2-associated protein): (TS28, western) PMID:18177421; (TS28, western) PMID:9741631; 2 more
- Cd2bp2: (TS28, RT-PCR) PMID:26082520; (TS28, western) PMID:26082520
- Cd320: (TS28, RT-PCR) PMID:23430977; (TS28, RT-PCR) PMID:15112104
- Cd34: (TS18, RT-PCR) PMID:9058795; (TS22, northern) PMID:7538181; 18 more
- Cd38: (TS28, RT-PCR); (TS22, RNA in situ) PMID:14681479; 1 more
- Cd4: (TS28, RT-PCR)
- Cd40: (TS28, RT-PCR)
- Cd44: (TS20, western) PMID:7507029; (TS28, RT-PCR) PMID:30733279; 2 more
- Cd47: (TS23, RNA in situ) PMID:25288019; (TS26, RNA in situ) PMID:25288019; 2 more
- Cd48: (TS28, RT-PCR) PMID:31202927; (TS23, RNA in situ) PMID:21267068
- Cd53: (TS28, RT-PCR)
- Cd55: (TS28, RT-PCR)
- Cd55b: (TS23, RNA in situ) PMID:21267068
- Cd59a (CD59a antigen): (TS28, immunohistochemistry) PMID:11471050; (TS28, RT-PCR) PMID:11471050; 2 more
- Cd59b: (TS28, immunohistochemistry) PMID:11471050; (TS28, northern) PMID:11471050; 1 more
- Cd5l: (TS26, northern) PMID:9611252; (TS28, northern) PMID:9611252; 1 more
- Cd68: (TS28, immunohistochemistry) PMID:15950722; (TS23, RNA in situ) PMID:21267068
- Cd7: (TS28, RT-PCR)
- Cd79a (CD79A antigen (immunoglobulin-associated alpha)): (TS23, RT-PCR) PMID:8001125
- Cd79b: (TS28, RT-PCR); (TS23, RT-PCR) PMID:8001125
- Cd81: (TS22, RT-PCR) PMID:20168089; (TS22, RNA in situ) PMID:14681479
- Cd8b1: (TS28, RT-PCR)
- Cd9: (TS28, western) PMID:8838570
- Cd99: (TS28, northern) PMID:15978751
- Cd99l2: (TS28, RNA in situ) PMID:12706889; (TS28, northern) PMID:12706889; 2 more
- Cdc25a: (TS17, RNA in situ) PMID:7635051; (TS25, RNA in situ) PMID:7635051; 5 more
- Cdc25b: (TS25, RNA in situ) PMID:7635051; (TS21, RNA in situ) PMID:7635051; 1 more
- Cdc25c: (TS28, RT-PCR) PMID:36675024
- Cdc34: (TS28, knock-in reporter) PMID:24194600
- Cdc42: (TS27, immunohistochemistry) PMID:31410202; (TS23, RNA in situ) PMID:21267068; 2 more
- Cdc42ep4: (TS24, RNA in situ) PMID:15226823
- Cdc45: (TS28, RT-PCR) PMID:10051334; (TS28, RT-PCR) PMID:14614146; 2 more
- Cdc50b: (TS28, knock-in reporter) PMID:24194600
- Cdc7: (TS28, northern) PMID:9722556
- Cdc73: (TS28, immunohistochemistry) PMID:18212049; (TS28, western) PMID:18212049; 1 more
- Cdca2: (TS24, RNA in situ) PMID:15226823
- Cdca4: (TS19, RNA in situ) PMID:16546331; (TS23, RNA in situ) PMID:16546331
- Cdca5: (TS28, knock-in reporter) PMID:24194600; (TS22, RNA in situ) PMID:14681479
- Cdca7: (TS22, RNA in situ) PMID:14681479
- Cdca8: (TS22, RNA in situ) PMID:18337066
- Cdh1: (TS19, RT-PCR) PMID:17936262; (TS22, RNA in situ) PMID:14681479; 37 more
- Cdh11: (TS19, RT-PCR) PMID:19998061; (TS22, RNA in situ) PMID:14681479; 2 more
- Cdh13: (TS22, RNA in situ) PMID:17953485; (TS22, RNA in situ) PMID:14681479
- Cdh2 (cadherin 2): (TS27, western) PMID:19865483; (TS22, western) PMID:2762814; 7 more
- Cdh20: (TS22, RNA in situ) PMID:14681479
- Cdh23: (TS28, RT-PCR) PMID:11138008
- Cdh3: (TS22, RNA in situ) PMID:14681479; (TS22, immunohistochemistry) PMID:3539943
- Cdh4: (TS28, northern) PMID:8247017; (TS28, northern) PMID:7493641
- Cdh5: (TS22, RNA in situ) PMID:14681479; (TS23, immunohistochemistry) PMID:16455951
- Cdh6: (TS22, RNA in situ) PMID:14681479
- Cdhr5: (TS22, RT-PCR) PMID:12589428; (TS20, RT-PCR) PMID:12589428; 1 more
- Cdk1 (cyclin dependent kinase 1): (TS25, western) PMID:24886500; (TS19, western) PMID:24886500; 6 more
- Cdk11b (cyclin dependent kinase 11B): (TS28, northern) PMID:2069872
- Cdk14: (TS22, RNA in situ) PMID:14681479; (TS28, northern) PMID:9547506
- Cdk16: (TS26, northern) PMID:1437147; (TS28, northern) PMID:1437147
- Cdk18: (TS26, northern) PMID:1437147; (TS28, northern) PMID:1437147
- Cdk2: (TS26, western) PMID:10082561; (TS28, western) PMID:21690373; 8 more
- Cdk4: (TS20, northern) PMID:9052931; (TS22, northern) PMID:9052931; 5 more
- Cdk5: (TS28, RT-PCR)
- Cdk5rap1: (TS23, RNA in situ) PMID:21267068
- Cdk5rap3: (TS28, western) PMID:30635284; (TS24, western) PMID:30635284; 3 more
- Cdk9: (TS28, knock-in reporter) PMID:24194600; (TS28, northern) PMID:9766517; 6 more
- Cdkl3: (TS28, RT-PCR) PMID:18412109
- Cdkl5: (TS28, RT-PCR) PMID:27315173; (TS28, northern) PMID:9721213
- Cdkn1a: (TS27, RT-PCR) PMID:35159350; (TS27, RT-PCR) PMID:20110366; 26 more
- Cdkn1b: (TS23, immunohistochemistry) PMID:11218061; (TS25, immunohistochemistry) PMID:11218061; 10 more
- Cdkn1c: (TS21, immunohistochemistry) PMID:11218061; (TS21, immunohistochemistry) PMID:26165599; 8 more
- Cdkn2a: (TS26, RT-PCR) PMID:35159350; (TS28, RT-PCR) PMID:35159350; 14 more
- Cdkn2b: (TS28, RT-PCR) PMID:9244355; (TS28, western) PMID:9244355
- Cdkn2c (cyclin dependent kinase inhibitor 2C): (TS28, western) PMID:9244355; (TS28, northern) PMID:9244355; 1 more
- Cdkn2d: (TS28, western) PMID:9244355; (TS24, RT-PCR) PMID:35159350; 7 more
- Cdnf: (TS28, western) PMID:17611540; (TS28, RT-PCR) PMID:17611540
- Cdo1: (TS22, RNA in situ) PMID:26119969; (TS28, northern) PMID:10982846
- Cdr1os: (TS28, RT-PCR) PMID:29887379
- Cds2: (TS28, northern) PMID:16023307
- Cdt1: (TS28, western) PMID:30733279; (TS28, RT-PCR) PMID:30733279
- Cdx2: (TS28, RT-PCR)
- Ceacam1: (TS28, RNase protection) PMID:7628460; (TS28, immunohistochemistry) PMID:8896983; 1 more
- Cebpa: (TS21, RT-PCR) PMID:15005571; (TS21, RT-PCR) PMID:16288022; 31 more
- Cebpb: (TS24, northern) PMID:10982846; (TS24, northern) PMID:10082561; 20 more
- Cebpd: (TS23, RT-PCR) PMID:16288022; (TS28, northern) PMID:12175512
- Cebpe (CCAAT/enhancer binding protein epsilon): (TS22, RT-PCR) PMID:9593684; (TS26, northern) PMID:9611252; 1 more
- Cebpg: (TS21, RT-PCR) PMID:11060036; (TS20, RT-PCR) PMID:11060036
- Cebpz: (TS28, RT-PCR) PMID:8604343; (TS28, RT-PCR)
- Cela2a: (TS26, northern) PMID:9611252
- Celf1: (TS22, RT-PCR) PMID:27512039; (TS22, immunohistochemistry) PMID:23468433; 1 more
- Celf2: (TS28, western) PMID:11158314
- Celf4: (TS28, western) PMID:11158314; (TS28, northern) PMID:12438720
- Celsr2: (TS28, RT-PCR)
- Cemip2: (TS28, northern) PMID:10767548
- Cenpf (centromere protein F): (TS24, northern) PMID:10373470; (TS21, northern) PMID:10373470; 1 more
- Cenph: (TS28, RT-PCR) PMID:10488063
- Cenpt: (TS28, RT-PCR) PMID:15537664
- Cenpu (centromere protein U): (TS28, RNA in situ) PMID:23724000; (TS27, RNA in situ) PMID:23724000; 6 more
- Cep20: (TS28, RT-PCR) PMID:33686659; (TS28, western) PMID:33686659
- Cep250: (TS28, RT-PCR)
- Cep295nl (CEP295 N-terminal like): (TS28, RT-PCR) PMID:16985004
- Cer1: (TS28, RT-PCR)
- Cerk: (TS28, northern) PMID:11956206; (TS22, RNA in situ) PMID:14681479
- Cers2: (TS27, RT-PCR) PMID:20110366; (TS28, RT-PCR) PMID:20110366; 2 more
- Ces1c: (TS22, RNA in situ) PMID:14681479
- Ces1d: (TS22, RNA in situ) PMID:14681479
- Ces1e: (TS22, RNA in situ) PMID:14681479
- Ces2a: (TS28, RT-PCR) PMID:30733279
- Ces2e: (TS22, RNA in situ) PMID:14681479
- Ces2g: (TS22, RNA in situ) PMID:14681479
- Cetn3: (TS23, RNA in situ) PMID:21267068
- Cfap126: (TS28, RT-PCR) PMID:22153975
- Cfap144: (TS28, RT-PCR) PMID:30279523
- Cfap157: (TS28, RT-PCR) PMID:27965440
- Cfap161 (cilia and flagella associated protein 161): (TS28, RT-PCR) PMID:34172766
- Cfap20: (TS28, northern) PMID:8688464
- Cfap206: (TS28, RT-PCR) PMID:32376681
- Cfap276: (TS28, RT-PCR) PMID:31199454
- Cfap298: (TS28, RT-PCR) PMID:12466854; (TS22, RNA in situ) PMID:12466854
- Cfap410: (TS22, RNA in situ) PMID:12466854; (TS28, RT-PCR) PMID:12466854
- Cfap57: (TS28, RT-PCR) PMID:21574244
- Cfap68: (TS28, knock-in reporter) PMID:24194600
- Cfdp1 (craniofacial development protein 1): (TS28, northern) PMID:10415329
- Cfi: (TS28, RT-PCR)
- Cfl1: (TS27, western) PMID:19865483; (TS23, western) PMID:19865483; 5 more
- Cfl2: (TS28, northern) PMID:11809832
- Cftr (CF transmembrane conductance regulator): (TS28, RT-PCR); (TS28, RT-PCR) PMID:1377165
- Cgn: (TS28, western) PMID:8325239
- Ch25h: (TS28, knock-in reporter) PMID:24194600
- Chac1: (TS28, northern) PMID:22445366; (TS28, RT-PCR) PMID:31202927
- Chaf1b: (TS28, RT-PCR) PMID:12466854; (TS22, RNA in situ) PMID:12466854; 1 more
- Champ1: (TS19, RNA in situ) PMID:20059953
- Chaserr: (TS28, RT-PCR) PMID:31704914
- Chchd4: (TS28, RT-PCR) PMID:26004228; (TS28, western) PMID:26004228
- Chd1l: (TS24, RT-PCR) PMID:27100146; (TS22, immunohistochemistry) PMID:27100146; 14 more
- Chd2: (TS22, RNA in situ) PMID:30277262; (TS28, RT-PCR) PMID:16810678
- Chd3: (TS28, northern) PMID:9407065
- Chd4: (TS28, knock-in reporter) PMID:24194600
- Chd7: (TS22, RNA in situ) PMID:30277262
- Chd8 (chromodomain helicase DNA binding protein 8): (TS22, RNA in situ) PMID:30277262
- Chdh (choline dehydrogenase): (TS21, RT-PCR) PMID:34702858; (TS27, RT-PCR) PMID:34702858; 4 more
- Chek1: (TS28, western) PMID:30733279; (TS28, northern) PMID:9278511; 2 more
- Chek2: (TS23, RNA in situ) PMID:21267068
- Chi3l1: (TS28, RT-PCR) PMID:25294623
- Chic2: (TS28, knock-in reporter) PMID:24194600
- Chil3: (TS28, RT-PCR) PMID:25294623; (TS28, RT-PCR) PMID:21084671; 18 more
- Chil4: (TS28, RT-PCR) PMID:25294623
- Chka: (TS18, RT-PCR) PMID:34702858; (TS25, RT-PCR) PMID:34702858; 4 more
- Chkb: (TS27, RT-PCR) PMID:34702858; (TS18, RT-PCR) PMID:34702858; 5 more
- Chmp2b: (TS28, western) PMID:25698751
- Chmp4b: (TS28, western) PMID:25698751
- Chpt1: (TS23, RT-PCR) PMID:34702858; (TS28, RT-PCR) PMID:34702858; 4 more
- Chrd (chordin): (TS23, RNA in situ) PMID:10767089; (TS22, RNA in situ) PMID:14681479; 5 more
- Chrdl1: (TS28, northern) PMID:11401399; (TS28, northern) PMID:11118896
- Chrdl2: (TS28, northern) PMID:14660436
- Chrm4: (TS22, RNA in situ) PMID:14681479
- Chrna2: (TS28, RT-PCR)
- Chrnb3: (TS24, RNA in situ) PMID:15226823
- Chst11: (TS22, RNA in situ) PMID:14681479
- Chst13: (TS22, RNA in situ) PMID:14681479; (TS28, RT-PCR) PMID:18079434; 1 more
- Chst14: (TS24, RNA in situ) PMID:15226823
- Chst2: (TS28, northern) PMID:9712885; (TS28, northern) PMID:10435581
- Chst3: (TS28, RT-PCR); (TS28, knock-in reporter)
- Chst4: (TS28, northern) PMID:10435581
- Chst7: (TS28, northern) PMID:10913333
- Chsy1 (chondroitin sulfate synthase 1): (TS22, RNA in situ) PMID:14681479
- Chtf18: (TS28, knock-in reporter) PMID:24194600
